Inh L2 PAX6 FREM2, allen brain
Homo sapiens, Human Reference Atlas ASCT+B tables

Located in: Primary motor cortex
Organ: allen brain
References: Bakken, Trygve E et al. 2021. “Comparative Cellular Analysis of Motor Cortex in Human, Marmoset and Mouse.” Nature 598 (7879): 111–19. https://doi.org/10.1038/s41586-021-03465-8.; https://doi.org/10.1038/s41586-021-03465-8

Gene markers (2):
- CILP2 (cartilage intermediate layer protein 2)
- IGFBP7 (insulin like growth factor binding protein 7)
